Set: PIP2(20:1(11Z)/18:1(11Z))
Species: Homo sapiens
Database: Harmonizome dataset HMDB Metabolites of Enzymes
Link: http://www.hmdb.ca/metabolites/HMDB10116
Set type: metabolite
Association: protein-metabolite associations by manual literature curation
Measurement: association by literature curation

Genes (80):
- PIGN (phosphatidylinositol glycan anchor biosynthesis class N)
- ATP8A2 (ATPase phospholipid transporting 8A2)
- PIGG (phosphatidylinositol glycan anchor biosynthesis class G (EMM blood group))
- PITPNM2 (phosphatidylinositol transfer protein membrane associated 2)
- INPP5D (inositol polyphosphate-5-phosphatase D)
- PIGB (phosphatidylinositol glycan anchor biosynthesis class B)
- PIGW (phosphatidylinositol glycan anchor biosynthesis class W)
- ATP11B (ATPase phospholipid transporting 11B (putative))
- PITPNC1 (phosphatidylinositol transfer protein cytoplasmic 1)
- PIP4P1 (phosphatidylinositol-4,5-bisphosphate 4-phosphatase 1)
- PLCD3 (phospholipase C delta 3)
- PIGX (phosphatidylinositol glycan anchor biosynthesis class X)
- ATP10A (ATPase phospholipid transporting 10A (putative))
- PIGO (phosphatidylinositol glycan anchor biosynthesis class O)
- CAVIN2 (caveolae associated protein 2)
- PIK3CD (phosphatidylinositol-4,5-bisphosphate 3-kinase catalytic subunit delta)
- PLCD1 (phospholipase C delta 1)
- ATP11A (ATPase phospholipid transporting 11A)
- PLCB3 (phospholipase C beta 3)
- PIGA (phosphatidylinositol glycan anchor biosynthesis class A)
- PLCZ1 (phospholipase C zeta 1)
- PLSCR3 (phospholipid scramblase 3)
- PLCG1 (phospholipase C gamma 1)
- ATP10D (ATPase phospholipid transporting 10D (putative))
- PIGY (phosphatidylinositol glycan anchor biosynthesis class Y)
- PIGQ (phosphatidylinositol glycan anchor biosynthesis class Q)
- PIP4P2 (phosphatidylinositol-4,5-bisphosphate 4-phosphatase 2)
- TPTE2 (transmembrane phosphoinositide 3-phosphatase and tensin homolog 2)
- PLCXD3 (phosphatidylinositol specific phospholipase C X domain containing 3)
- ATP11C (ATPase phospholipid transporting 11C (ATP11C blood group))
- PREX1 (phosphatidylinositol-3,4,5-trisphosphate dependent Rac exchange factor 1)
- ATP9A (ATPase phospholipid transporting 9A)
- INPPL1 (inositol polyphosphate phosphatase like 1)
- ATP8B1 (ATPase phospholipid transporting 8B1)
- PIGF (phosphatidylinositol glycan anchor biosynthesis class F)
- PTDSS2 (phosphatidylserine synthase 2)
- ACAP1 (ArfGAP with coiled-coil, ankyrin repeat and PH domains 1)
- PIGZ (phosphatidylinositol glycan anchor biosynthesis class Z (Gwada blood group))
- ATP8B3 (ATPase phospholipid transporting 8B3)
- PIK3C3 (phosphatidylinositol 3-kinase catalytic subunit type 3)
- PLEKHA8 (pleckstrin homology domain containing A8)
- PLTP (phospholipid transfer protein)
- ATP10B (ATPase phospholipid transporting 10B (putative))
- PLSCR5 (phospholipid scramblase family member 5)
- PLCE1 (phospholipase C epsilon 1)
- PITPNM1 (phosphatidylinositol transfer protein membrane associated 1)
- PIGT (phosphatidylinositol glycan anchor biosynthesis class T)
- PIGV (phosphatidylinositol glycan anchor biosynthesis class V)
- PIGU (phosphatidylinositol glycan anchor biosynthesis class U)
- ATP8A1 (ATPase phospholipid transporting 8A1)
- PISD (phosphatidylserine decarboxylase)
- PLSCR1 (phospholipid scramblase 1)
- PLSCR2 (phospholipid scramblase 2)
- PTDSS1 (phosphatidylserine synthase 1)
- PLCXD2 (phosphatidylinositol specific phospholipase C X domain containing 2)
- PIK3CA (phosphatidylinositol-4,5-bisphosphate 3-kinase catalytic subunit alpha)
- ATP8B2 (ATPase phospholipid transporting 8B2)
- PTEN (phosphatase and tensin homolog)
- PLA1A (phospholipase A1 member A)
- PITPNB (phosphatidylinositol transfer protein beta)
- PIK3CB (phosphatidylinositol-4,5-bisphosphate 3-kinase catalytic subunit beta)
- PLCG2 (phospholipase C gamma 2)
- PIK3CG (phosphatidylinositol-4,5-bisphosphate 3-kinase catalytic subunit gamma)
- PIGM (phosphatidylinositol glycan anchor biosynthesis class M)
- PIGC (phosphatidylinositol glycan anchor biosynthesis class C)
- PLCH2 (phospholipase C eta 2)
- PIGL (phosphatidylinositol glycan anchor biosynthesis class L)
- PITPNA (phosphatidylinositol transfer protein alpha)
- PLCB1 (phospholipase C beta 1)
- PLCB2 (phospholipase C beta 2)
- PLSCR4 (phospholipid scramblase 4)
- ASAP1 (ArfGAP with SH3 domain, ankyrin repeat and PH domain 1)
- PLCXD1 (phosphatidylinositol specific phospholipase C X domain containing 1)
- PLCB4 (phospholipase C beta 4)
- PIGH (phosphatidylinositol glycan anchor biosynthesis class H)
- PLCH1 (phospholipase C eta 1)
- PIGS (phosphatidylinositol glycan anchor biosynthesis class S)
- PLCD4 (phospholipase C delta 4)
- ATP8B4 (ATPase phospholipid transporting 8B4 (putative))
- PITPNM3 (PITPNM family member 3)
